# SIM2 (SIM bHLH transcription factor 2)

Organism: Homo sapiens
Source: ChEA3, ARCHS4 co-expression library
Content: the 300 genes whose expression follows the factor's most closely across public RNA-seq samples

Co-expressed genes (300):
KLK2 TRPM8 NKX3-1 TMPRSS2 AR METTL21AP1 KLK4 TRGV9 DPRXP5 CLDN8 SLC45A3 RPL12P9 ANO7 STEAP2 RBPMSLP MRPL51P2 RPL18AP2 DOP1B HLCS HOMER2 PRAC1 RNGTTP1 TTC6 CHRNA2 SPON2
ERG WTIP TIMM9P2 ACP3 ACP4 CA5A SLC5A3 HUNK PIGP FAM221A PDE9A ZNF891 CHAF1B TCF23 AP4S1 HMGN1P2 ZNF793 RILPL1 TFAP4 TSLIG3C ACOT11 ZBTB8B CCNB3P1 ZNF774 TDRD1
GTF2IP7 OLA1P3 PCDHA4 PCBP2P1 CCDC125 EFCAB12 KIR3DX1 HCAR1 TPM3P9 CACNA1D ZNF713 SFXN2 NPFFR1 LINC02210 GTF2IRD2 CFAP69 GK5 BRWD1 PKD1L2 SPIRE2 ASPA HOXB13 TRIM73 MCF2L2 NDUFV3
MPV17L FOXA1 OR7D2 TLCD2 SLC30A4 PKNOX1 CATSPERG CYP4F8 SACK1F USP25 CCDC122 PPP5D1P LHFPL5 POTEH SSR4P1 RIMKLBP1 ARPIN ISY1-RAB43 RPL7P16 ZNF556 TMEM213 TRIM72 POLR2J3 SHH ASB3
ZNF674 TMEM266 HYKK POTEI FBXW11P1 SPATA6L TRPM4 IQANK1 FOXL2NB TTC34 TMEM212 ZNF716 OR51E2 KCNE2 PROSER3 LLPHP2 FAM227A ZNF587 PDE11A DSTNP1 PDZD7 TMEM105 DIP2A ZNF382 GSTO2
CNKSR3 ZNF829 TMEM192 MORN3 ARHGEF38 SLC35E3 RASEF ZBTB8A PDE4C KCNJ15 NOS1 FRK INTU ABCA9 ADGRD2 RDH13 FAM228B CLN5 ZNF320 WDPCP HTN1 ZNF26 ZNF500 TMEM182 RNFT2
XPNPEP3 ATP1A4 RPP14 ZNF383 SLC14A2 ZNF814 ZNF562 ZNF8 HNRNPA1P54 ZNF667 MEIOC LRRC57 CPAMD8 GALR1 CSPG4P12 PCDHB1 CCDC169 DMAC2L CABP4 PSPN IZUMO2 KCTD19 RGPD5 ACBD7 ZNF385C
CEP89 ZNF665 SCLY ADAMTSL3 RHBG LMAN1L SLC36A2 BCAS4 AKR1B15 ABHD1 ZNF850 KIF6 MRPS17P1 ZNF37A TIGD1 ZNF785 SLC25A16 INO80C PLA2G4C OPA3 P2RX5-TAX1BP3 SH2D3A RPS6KA5 AGO3 NUGGC
PCBP3 STPG1 ZNF37BP WFDC1 POLN MYLK3 PTGR2 NMNAT1 NBEAP1 CYB5R5 PTGES3L NXNL2 PCBD2 TTC7B ZNF577 HMGN2P46 CARD14 USF1P1 CCDC30 METTL21A GABPB2 WDR1 GLB1L3 KLK3 MPP4
PRR19 OR52Y1P TCAF2 PGBD4 LRRC74B NCMAP FSIP2 C5AR2 PBX2 FER1L5 HOXA13 ING1 RPAP2 PCDHGA8 GADL1 NPAP1 POU5F2 ARHGEF2 SPRYD4 CLCN2 SMIM31 KCNE1 CFAP221 MSN TMC2
ODF2L ZNF471 AACS EPPIN NRDE2 KCNG4 ZNF70 APH1A ACOXL SLC9A4 CYSLTR1 URB1 PTPN3 PRDM7 ZNF615 ZNF554 SLC26A8 CCDC150 DYRK1A ZNF431 NAALADL2 IZUMO1 HINFP TOGARAM2 MIPOL1
SCAND2P CYP27C1 SPACA6 LASP1NB PDCD6IPP2 CRYZL1 C2CD3 OR51C1 FBXO48 SMIM11 CRYBB2P1 PXMP4 DNAJC28 SHISA9 ARL17B CATSPER2 HAP1 TMEM97P1 ZNF19 ZNF791 ZDHHC24 PCDHGA6 CATSPERB F2RL3 CCDC200
